CUX2 (cut like homeobox 2)
Homo sapiens, DoRothEA, low-confidence levels D and E

Confidence scale: A (highest, curated) to E (lowest, predicted from motifs or co-expression)

Confidence E, positive mode of regulation (469):
A1BG, AATF, ABCB8, ABCC5, ABCC8, ABCD4, ABI1, ABLIM1, ACAA1, ACOT9, ACSS3, ADAM21, ADGRG7, ADIG, AGTPBP1, AIP, AKAP7, AKR1C3, ALCAM, ALDH1A1, ALOX15B, AMELY, ANK2, ANKDD1B, AP3M2,
APLF, APOBEC1, ARFGEF1, ARHGAP29, ARHGEF28, ARID5B, ARRDC3, ATF1, ATMIN, ATP10B, ATP11C, ATP2B4, ATP6V1H, AXDND1, BLCAP, BLTP1, BMAL1, BNIP2, BPIFA2, BPIFB1, BRCA1, BTN3A2, C11orf71, C16orf89, C6orf62,
C6orf89, C8A, CA1, CAMK2B, CAP2, CARD8, CARF, CAV1, CAV2, CBX5, CCDC30, CCDC7, CCL20, CCL28, CCNB3, CCNL2, CCNY, CCRL2, CD36, CD69, CD84, CDCA5, CDH26, CDH9, CDHR2,
CDK17, CDK5R2, CDK5RAP1, CEACAM21, CEBPG, CECR2, CELF3, CEP170, CFAP96, CFLAR, CHRNA2, CHST5, CNTNAP2, COA1, COA4, COL23A1, COLQ, COX15, CPEB4, CR2, CREB3L4, CRISP3, CRYBB3, CRYL1, CTNNA2,
CTSV, CTXN3, CYFIP2, CYP20A1, DCPH1, DEFB108B, DEFB112, DEGS2, DEPDC1B, DEPTOR, DHRS9, DIP2B, DNAJC5B, DND1, DNM3, DOCK4, DPYS, EFCAB12, EGFR, EML5, ESF1, ESRRB, ETV4, EXOC4, EZH1,
FADS1, FAM13C, FAM163A, FAM171B, FAM174B, FAM193A, FAM217B, FANCL, FASTKD1, FBXO11, FBXW4, FBXW7, FCRL2, FCRL5, FDCSP, FHIP2B, FN3K, FNBP4, FNDC7, FOXA1, FOXP2, FRMD3, FYRD1, GABRA3, GAL,
GCG, GCOM1, GK5, GLDC, GMDS, GNB5, GNG3, GNMT, GPBP1, GRIN1, GYG2, H2BC11, H3C11, H3C13, H4C12, HCN4, HEATR4, HECTD4, HEY1, HK2, HKDC1, HLA-DRB1, HLA-DRB5, HMGN1, HOMER2,
HOXB7, HRG, HS6ST3, IBTK, ICA1, IDI2, IFNLR1, IKZF2, IL22, IL2RA, IL31RA, IL34, ILF3, INA, ITIH1, ITPR1, JADE1, JAGN1, KANSL3, KBTBD12, KCNAB2, KCNC2, KCNH6, KCNQ2, KIAA1217,
KIF14, KIF1A, KIF21A, KIFAP3, KLHL25, KLHL3, KLK2, KLK3, KLRK1, KRT26, KRTAP1-4, LAPTM4B, LDAH, LHX2, LIN28B, LINGO2, LORICRIN, LPO, LRRTM3, LSM6, LY86, LYZL4, LZTFL1, M1AP, MAGOHB,
MAP7, MARCHF7, MAST3, MBD3L3, MBD3L4, MBD3L5, MDS2, MEIOC, MGAT5B, MIA2, MID1, MINDY4, MNS1, MOGAT1, MON1B, MRPL41, MRPL42, MRTFB, MS4A12, MTAP, MTRNR2L1, MTRNR2L12, MTRNR2L3, MTRNR2L8, MVB12B,
MX2, MYD88, MYH13, NABP1, NBPF10, NBPF11, NBPF14, NBPF20, NCOA1, NEFL, NETO2, NF1, NHLH2, NLGN4Y, NLN, NLRP11, NLRP4, NMBR, NMD3, NOL11, NOL4, NOMO1, NOMO2, NOMO3, NPAS1,
NPHP4, NRCAM, NTAN1, OR10V1, OR13D1, OR2AT4, OR2C3, OR2T1, OR2T8, OR56A5, OR5AP2, OR5F1, OR6K2, OR8K3, OSBPL10, OTOGL, OXTR, P2RY10, PACSIN1, PARG, PARP11, PAXX, PCDH11X, PCDH11Y, PCDHB3,
PCDHGA7, PCLO, PCNX1, PCNX4, PDE4D, PDGFC, PER1, PET117, PFDN5, PGA4, PGAP4, PHACTR3, PHLDB2, PIK3C2A, PKD1L3, PKHD1, PLA2G7, PLEKHA5, PLEKHA7, PLIN5, PM20D2, PNPLA7, POLR3A, POLR3G, PPM1H,
PPM1N, PPP1R3D, PPP1R8, PRDM13, PREP, PREX1, PRKD3, PRORY, PSD3, PSKH2, PTPDC1, PTPRC, PTPRT, PUM3, R3HDM2, RAB3B, RALGAPA2, RALGAPB, RBFOX2, RBPMS, RCAN1, RCCD1, RFC3, RHPN2, RNASE9,
RNASEH2C, RNF138, RNF212, RNF44, RPL38, RPS11, RPS29, RPS3A, RSPO2, SAMD9L, SCIN, SCLT1, SDHA, SEC16B, SGIP1, SH3BP1, SH3RF2, SHD, SHPRH, SIRT7, SLC12A6, SLC1A3, SLC22A5, SLC24A2, SLC25A46,
SLC2A11, SLC2A2, SLC30A10, SLC35G3, SLC44A1, SLC44A5, SLC5A8, SLC6A9, SLC9A2, SMARCA5, SMC4, SMC6, SMG1, SMIM13, SMNDC1, SORCS3, SOX5, SPAG6, SPAG9, SPAST, SPATA16, SPDEF, SPIC, SPP2, SPTBN1,
SRR, STX1B, SULT1C3, SUPT20H, SVEP1, SYS1, TADA1, TAF4, TBC1D32, TBC1D5, TCTA, TDP1, TESMIN, TFEC, TFPI, TIMD4, TJAP1, TMCO5A, TMED6, TMEM125, TMEM178B, TMEM202, TMEM214, TMEM218, TMEM231,
TMEM263, TMPRSS11D, TNFAIP3, TNIP3, TNKS, TRIM43, TRIM43B, TRIP11, TSPOAP1, TTLL1, TTPAL, TWF1, UBA2, UBAC1, UGT2A1, UMPS, UNC5D, UPF3B, USP3, USP43, USP45, VCP, VEGFD, VNN2, VNN3P,
VPS13A, VWA3B, WDR74, WNK1, WWC2, ZFHX2, ZFP14, ZGLP1, ZNF107, ZNF266, ZNF280D, ZNF285, ZNF560, ZNF569, ZNF587, ZNF587B, ZNF687, ZNF761, ZNF93
